# negative regulation of norepinephrine secretion

Organism: Canis lupus familiaris
Source: Gene Ontology annotations
Aspect: biological process
Evidence codes: IEA electronic annotation

Any process that decreases the frequency, rate or extent of the regulated release of norepinephrine.

Genes annotated directly (1):
- ADRA2A (adrenoceptor alpha 2A): involved in, IEA

Identifier: GO:0010700
Parent terms: is a regulation of norepinephrine secretion; is a negative regulation of catecholamine secretion
Regulates: negatively regulates norepinephrine secretion
